# cellular response to iron ion (GO:0071281)

Organism: Mus musculus
Source: miEAA, GO Annotations indirect mature

microRNAs (13):
mmu-miR-122-5p, mmu-miR-1904, mmu-miR-3072-3p, mmu-miR-329-3p, mmu-miR-362-3p, mmu-miR-466b-5p, mmu-miR-466c-5p, mmu-miR-466o-5p, mmu-miR-511-3p, mmu-miR-544-3p, mmu-miR-568, mmu-miR-758-3p, mmu-miR-876-5p
